GO term: P-TEFb complex
Species: Candidozyma auris
Database: Gene Ontology annotations
Description: A dimeric positive transcription elongation factor complex b that comprises a cyclin-dependent kinase containing the catalytic subunit, Cdk9, and a regulatory subunit, cyclin T.
Identifier: GO:0070691
Parent terms: is a cyclin/CDK positive transcription elongation factor complex
Aspect: cellular component
Evidence codes: IEA electronic annotation

Genes annotated directly (1):
- B9J08_000171: part of, IEA
